Organism: Danio rerio
Source: Gene Ontology annotations
Aspect: biological process
Evidence codes: IBA biological aspect of ancestor; IEA electronic annotation; IGI genetic interaction; IMP mutant phenotype

Genes annotated directly (7):
- gpia (glucose-6-phosphate isomerase a): involved in, IEA
- pcxb (pyruvate carboxylase b): involved in, IEA; IBA
- foxo1a (forkhead box O1 a): acts upstream of or within positive effect, IGI with insra PMID:30102881
- g6pc1b (glucose-6-phosphatase catalytic subunit 1b): involved in, IEA
- pcxa (pyruvate carboxylase a): involved in, IEA; IBA
- gpib (glucose-6-phosphate isomerase b): involved in, IEA
- insra (insulin receptor a): acts upstream of or within negative effect, IGI with foxo1a PMID:30102881; IMP PMID:30102881

Genes annotated directly: involved in, IBA; IEA (5):
- g6pc3 (glucose-6-phosphatase catalytic subunit 3)
- g6pc1a.2 (glucose-6-phosphatase catalytic subunit 1a, tandem duplicate 2)
- tpi1b (triosephosphate isomerase 1b)
- g6pc1a.1 (glucose-6-phosphatase catalytic subunit 1a, tandem duplicate 1)
- tpi1a (triosephosphate isomerase 1a)

GO term: gluconeogenesis
The formation of glucose from noncarbohydrate precursors, such as pyruvate, amino acids and glycerol.
Identifier: GO:0006094
Synonyms: glucose biosynthesis; glucose biosynthetic process
Parent terms: is a glucose metabolic process; is a hexose biosynthetic process
